# cellular response to UV-A

Organism: Gallus gallus
Source: Gene Ontology annotations
Aspect: biological process
Evidence codes: IDA direct assay; IEA electronic annotation

Any process that results in a change in state or activity of a cell (in terms of movement, secretion, enzyme production, gene expression, etc.) as a result of a UV-A radiation stimulus. UV-A radiation (UV-A light) spans the wavelengths 315 to 400 nm.

Genes annotated directly (1):
- AANAT (aralkylamine N-acetyltransferase): involved in, IDA (occurs in pineal body) PMID:16207298

Genes annotated directly: involved in, IEA (6):
CERS1, MMP9, OPN5, MMP1, PPID, MMP2

Identifier: GO:0071492
Synonyms: cellular response to UV-A light stimulus; cellular response to UV-A radiation stimulus; cellular response to UVA light stimulus; cellular response to UVA radiation stimulus
Parent terms: is a cellular response to UV; is a response to UV-A
